Organism: Mus musculus
Source: Gene Ontology annotations
Aspect: biological process
Evidence codes: IDA direct assay; ISO sequence orthology; ISS sequence or structural similarity

Genes annotated directly (3):
- Insig1 (insulin induced gene 1): acts upstream of or within, IDA PMID:12242332
- Insig2 (insulin induced gene 2): acts upstream of or within, IDA PMID:12354157
- Pip4p1 (phosphatidylinositol-4,5-bisphosphate 4-phosphatase 1): involved in, ISS; ISO

Further genes annotated to more specific terms (10):
Arhgef10l, Armc5, Eif2a, Eif2ak3, Erlin1, Erlin2, Npc1l1, Scap, Srebf1, Srebf2

GO term: response to sterol depletion
Any process that results in a change in state or activity of a cell or an organism (in terms of movement, secretion, enzyme production, gene expression, etc.) as a result of a stimulus indicating deprivation of sterols. Sterols are a group of steroids characterized by the presence of one or more hydroxyl groups and a hydrocarbon side-chain in the molecule.
Identifier: GO:0006991
Synonyms: sterol depletion response
Parent terms: is a response to stress
Child terms with annotated genes: cellular response to sterol depletion (12)
